Organism: Homo sapiens
Source: Harmonizome dataset DisGeNET Gene-Disease Associations
Set type: disease
Association: gene-disease associations curated from genetic association studies
Measurement: genetic association by data aggregation from genome-wide association and other genetic association studies

Genes (365):
ABCC9, ACADM, ACADVL, ACSL4, ADK, AFF2, AGGF1, AGTR2, AKT1, AKT3, ALG13, ALKBH8, AMER1, ANK3, ANKH, ANTXR2, AP1S2, APC2, ARHGEF6, ARSB, ARX, ASPA, ASXL1, ASXL2, ASXL3,
B3GALNT2, B3GLCT, B3GNT1, B4GALT1, B4GALT7, BBS1, BICD2, BLTP1, BMP2, BMPR1A, BRAF, BRWD3, C12orf57, CACNA1E, CAMK2G, CAMTA1, CASP2, CC2D2A, CCDC22, CCDC28B, CCND2, CCNK, CDCA7, CDKL5, CHD1,
CHD3, CHD4, CHD8, CHRNA7, CLCN4, CLCN7, CNKSR2, COL2A1, COL4A1, CRADD, CRK, CRPPA, CSF1R, CSF2, CTDNEP1, CUL4B, CWC27, D2HGDH, DAG1, DGKD, DHCR24, DICER1, DIS3L2, DLG3, DLL3,
DMD, DNMT3A, DNMT3B, DPYD, DVL1, DVL3, DYNC2H1, DYNC2I1, DYNC2I2, DYRK1A, EDN1, EED, EIF2B1, EIF2B2, EIF2B3, EIF2B4, EIF2B5, EML1, ERMARD, ETFA, ETFB, ETFDH, EXT2, EZH2, FAM111A,
FBLN5, FBN1, FGFR1, FGFR2, FGFR3, FKRP, FKTN, FLI1, FMR1, FOXG1, FOXP1, FRMPD4, FTSJ1, FZD2, GABARAP, GABBR2, GATAD2B, GCDH, GDI1, GFAP, GH1, GJA1, GLI3, GNAI3, GNAQ,
GNAS, GPC3, GPC4, GRIA3, GUSB, H1-4, HCFC1, HDAC4, HDAC6, HELLS, HEPACAM, HERC1, HES7, HEXB, HMGA2, HMMR, HOXD13, HP, HRAS, HSD17B4, HUWE1, IDS, IDUA, IFT80, IGBP1,
IHH, IL1RAPL1, INPP5E, INPPL1, IQSEC2, KCNJ1, KCNJ8, KCTD13, KDM5C, KIF22, KIF7, KLLN, KMT2E, KPTN, KRAS, L1CAM, L2HGDH, LAMB1, LAMC2, LARGE1, LBR, LEMD3, LFNG, LILRB1, LINGO2,
LOC100996717, LOC100996763, LRP2, LRP4, LRP5, MACROH2A1, MAN2B1, MAP2K1, MAP2K2, MAPK10, MAST1, MCL1, MECP2, MED12, MESP2, MGAT2, MID2, MITF, MLC1, MOCS1, MOCS2, MPDZ, MSX2, MTM1, MTOR,
MYC, MYMK, NCAM2, NF1, NFIA, NFIB, NFIX, NKX3-2, NLRC4, NLRP3, NONO, NOTCH2, NOTCH2NLA, NRAS, NSD1, NT5E, NTM, NXN, ODC1, OFD1, OPHN1, PAK1, PAK3, PARVB, PAX1,
PDSS1, PEX1, PEX10, PEX11B, PEX12, PEX13, PEX14, PEX16, PEX19, PEX2, PEX26, PEX3, PEX5, PEX6, PHF6, PIGA, PIGM, PIGN, PIGT, PIK3CA, PIK3CB, PIK3CD, PIK3CG, PIK3R2, PITX1,
PLCB4, PLG, POC1A, POLR3A, POMGNT1, POMGNT2, POMK, POMT1, POMT2, PPP1CB, PPP2R5D, PTCH1, PTCH2, PTCHD1, PTDSS1, PTEN, PTHLH, RAB39B, RAC1, RAF1, RHEB, RIN2, RIPPLY2, RNASET2, RNF125,
RNF135, ROR2, RPGRIP1L, RPS19, RPS6KA3, RRAS2, RUNX2, RXYLT1, SDHB, SDHC, SDHD, SEC23A, SEC23B, SEC24D, SETD2, SH2B1, SHANK3, SHOC2, SHPK, SIM1, SIX2, SLC26A2, SLC29A3, SLC2A1, SLC2A10,
SLC35D1, SLC9A7, SMARCA1, SMARCB1, SMS, SNX10, SOS1, SOST, SOX9, SPRED1, STEEP1, STK3, STRADA, STX16, STXBP1, SUFU, SULT4A1, SUMF1, SUPT16H, SUZ12, SYN1, SYP, SZT2, TBC1D7, TBX15,
TBX6, TCF12, TCIRG1, TET3, THRA, TMCO1, TMEM216, TMEM67, TNFRSF11A, TNFRSF11B, TNFSF11, TNFSF13, TPTE, TRIM37, TRIP11, TSC2, TSPAN7, TUBB3, TWIST1, UBE2A, UBE3A, UPF3B, USP27X, USP9X, WASHC5,
WDFY3, WDR35, WDR81, WNT5A, YME1L1, ZBTB20, ZBTB24, ZBTB42, ZBTB7A, ZDHHC9, ZIC1, ZNF41, ZNF469, ZNF711, ZNF81

Gene list: Macrocephaly
Occipitofrontal (head) circumference greater than 97th centile compared to appropriate, age matched, sex-matched normal standards. Alternatively, a apparently increased size of the cranium. (Human Phenotype Ontology, HP_0000256)
Link: https://www.disgenet.org/browser/0/1/0/C1836599
